glutathione specific gamma-glutamylcyclotransferase activity
Dictyostelium discoideum, Gene Ontology annotations

Catalysis of the reaction: glutathione = 5-oxoproline + L-cysteinylglycine.

Identifier: GO:0061928
Parent terms: is a amidine-lyase activity
Aspect: molecular function
Evidence codes: IBA biological aspect of ancestor; IEA electronic annotation

Genes annotated directly (1):
- DDB_G0286727 (PUA domain-containing protein): enables, IEA; IBA
